abolished cytochrome-c oxidase activity
Schizosaccharomyces pombe, PomBase single-locus phenotype annotations

A molecular function phenotype in which cytochrome-c oxidase activity is absent.

Identifier: FYPO:0003741
Synonyms: cytochrome-c oxidase activity abolished
Parent terms: is a abolished catalytic activity; is a abnormal cytochrome-c oxidase activity

Genes whose perturbation gives this phenotype (1):
- cox18 (protein Cox18): cox18delta (deletion, Enzyme assay data) PMID:16911509
